Organism: Homo sapiens
Source: Harmonizome dataset KEGG Pathways
Set type: pathway
Association: protein-pathway associations from curated pathways
Measurement: association by literature curation

Genes (13):
- ACAA1 (acetyl-CoA acyltransferase 1)
- ACOX1 (acyl-CoA oxidase 1)
- ACOX3 (acyl-CoA oxidase 3, pristanoyl)
- ELOVL2 (ELOVL fatty acid elongase 2)
- ELOVL5 (ELOVL fatty acid elongase 5)
- ELOVL6 (ELOVL fatty acid elongase 6)
- FADS1 (fatty acid desaturase 1)
- FADS2 (fatty acid desaturase 2)
- FASN (fatty acid synthase)
- HADHA (hydroxyacyl-CoA dehydrogenase trifunctional multienzyme complex subunit alpha)
- HSD17B12 (hydroxysteroid 17-beta dehydrogenase 12)
- PECR (peroxisomal trans-2-enoyl-CoA reductase)
- SCD (stearoyl-CoA desaturase)

Gene list: polyunsaturated fatty acid biosynthesis
